Gene set: embryonic axis specification
Species: Homo sapiens
Database: Harmonizome dataset GO Biological Process Annotations 2015
Description: The establishment, maintenance and elaboration of a pattern along a line or a point in an embryo. (Gene Ontology, GO_0000578)
Link: http://amigo.geneontology.org/amigo/term/GO:0000578
Set type: biological process

Genes (33):
C2CD3, CITED1, COBL, CRIPTO, CTNNB1, EPB41L5, FOXA2, FRAT1, FRS2, FZD5, GDF3, HOXD8, KDM6A, LHX1, MESP2, NCKAP1, NRARP, OTX2, PCSK6, PTCH1, RIPPLY1, RIPPLY2, SMAD2, SMAD4, SMAD6,
STIL, TBX3, TBX6, TBXT, TCF7L1, WNT1, WNT5A, WNT7A
